Organism: Bos taurus
Source: Gene Ontology annotations
Aspect: molecular function
Evidence codes: IEA electronic annotation

Genes annotated directly (2):
- FIGNL1 (fidgetin like 1): enables, IEA
- PCSK1N (proprotein convertase subtilisin/kexin type 1 inhibitor): enables, IEA

Further genes annotated to more specific terms (7):
FIGN FIGNL2 KATNA1 KATNAL1 KATNAL2 SPAST VPS4A

GO term: protein-containing complex destabilizing activity
A molecular function that involves direct binding to one of the subunits of a protein-containing complex and promoting the dissociation of one or many subunits. This often happens by changing the conformation of the protein being bound, which decreases its affinity for the rest of the complex.
Identifier: GO:0140776
Parent terms: is a molecular_function
Child terms with annotated genes: ATP-dependent protein disaggregase activity (1); microtubule destabilizing activity (6)
